Cell type: non-classical or patrolling monocyte, lung
Species: Homo sapiens
Database: Human Reference Atlas ASCT+B tables
Located in: immune system of respiratory tract
Organ: lung

Gene markers (9):
C1orf162, CORO1A, MS4A7, CSF1R, CLEC7A, PTPRC, FCER1G, CD53, RGS18

Protein markers (1):
PTPRC
